abnormal main body axis
Xenopus laevis, Xenbase phenotype annotations

Abnormality of main body axis.

Identifier: XPO:0142056
Synonyms: abnormality of main body axis

Genes whose perturbation gives this phenotype (8):
- evi5.L (ecotropic viral integration site 5 L homeolog): morpholino injection PMID:36605717
- hhex.L (hematopoietically expressed homeobox L homeolog): mRNA injection PMID:10804173
- ints13.S (integrator complex subunit 13 S homeolog): morpholino injection PMID:36229431
- raf1.L (Raf-1 proto-oncogene, serine/threonine kinase L homeolog): mRNA injection PMID:37066513
- raf1.S (Raf-1 proto-oncogene, serine/threonine kinase S homeolog): mRNA injection PMID:37066513
- hwa.L (huluwa L homeolog): mRNA injection PMID:37983969
- evi5.S (ecotropic viral integration site 5 S homeolog): morpholino injection PMID:36605717
- hhex.S (hematopoietically expressed homeobox S homeolog): mRNA injection PMID:10804173
